Organism: Homo sapiens
Source: Enrichr library COVID-19 Related Gene Sets 2021
Set type: gene sets from coronavirus studies: infection signatures, host interactors and screen hits
Resource: https://maayanlab.cloud/covid19/

Genes (392):
PLXDC2, LPP, DNAH9, DOCK4, ORC4, NCOA2, NIPBL, ATXN2, RIMBP2, UTRN, NR3C2, FAT4, DIS3L2, RBM26, TNFRSF19, AMHR2, PPP2R2A, THADA, BCL2L11, PSD3, PKD2L1, ABI3BP, ETV1, LTBP1, CACNA2D1,
ITGA1, KMT2E, MED12L, MAST4, CFAP54, FGF14, ATL2, EML5, KDM3A, SAXO4, SMC1A, APOA1, DROSHA, ITPR2, ULK4, BCL6, PRKDC, RAD51B, HUNK, RGS5, SNED1, SYNE1, SETD5, NR6A1, CREB3L2,
APCDD1, DGKG, FBXO32, RELN, SESTD1, SCP2D1, CHRM2, AGO3, NBEAL1, CNOT4, CXCL12, PCDH18, CALCOCO1, TRAK1, LRTM3, ALMS1, FREM1, ASPA, RBM12, AKAP6, ZNF292, SEC24B, REV3L, HMCN2, BCAS3,
EIF4EBP2, BLTP1, ADGRL3, GFPT2, ANGPTL4, USP6NL, DENND2A, LAYN, ZBED6, BICC1, CATSPERB, NKTR, PDS5B, ATM, DMD, ISYNA1, MYCBP2, KDM5B, ITGA6, FOXP2, NID1, HIVEP1, KANSL1, MSS51, ABCC8,
PTPRK, RPGRIP1L, TTC6, BTRC, BRWD3, TMED8, NR2C2, VPS13B, CFAP61, TTBK2, LEF1, ADGRV1, NAV2, AHI1, SOX5, THOC2, RALYL, ACVR2B, GSK3B, PTPN4, RNF133, ANK2, SUPT20H, KCNMA1, SON,
ZMYM4, MICAL3, ZCCHC14, SLC26A7, DNAH3, KLF12, THSD7A, PTBP2, CCSER1, KLF7, IRGQ, COL12A1, MMP16, MYSM1, PTCH1, NHSL1, NTRK3, PARP4, GPR21, ELMO1, CCNT2, ATP2B4, ELP4, DCHS2, SETD7,
ANKRD17, SETD2, CLK1, PROX1, TSPAN11, POU5F2, RALGAPA1, DHX57, SCN7A, FMOD, SLIT3, BGN, UGT8, SGCD, KMT2C, BLID, NEB, RALGAPA2, WIPF3, CNNM2, DAAM1, GPC4, NF1, PLD5, MDM4,
CACNA1D, RBM45, LCORL, NCAM1, ZKSCAN2, SCAI, KAT6B, HMBOX1, ADAMTS6, BAZ2B, ZC3H11A, FGD6, KDM6A, ALG13, ERMARD, P2RX5, ANGPTL2, MBD5, THRB, BMF, NDNF, ZNF800, LAMB1, ADAMTSL1, FAM168A,
SPAG9, PLCB1, PDE3A, NEDD4, ZNF326, ASXL3, BRD8, MACF1, PCM1, GJA10, ARHGAP42, FRYL, PURG, CLASP1, STXBP4, CREB5, SLC4A8, TMEM200A, ADNP, ANTXR1, ROBO2, NRXN1, TIAL1, KDM5C, GOLGB1,
NOTCH3, TP53BP1, DPH6, SPATA6, SGIP1, NOVA1, CHD2, DST, IFT122, GPRASP1, FOXP1, PDGFRB, PCDH9, PHF20L1, MOB3B, TET2, FAM120C, ARHGEF9, RAPH1, CDH6, RPRD2, NRP1, UBN2, SLIT2, VCL,
FNBP4, CACHD1, PDE4D, LONRF2, CFAP47, SCN8A, PLCXD3, CACNA1C, CLK4, FRY, PNISR, IGF1R, EXOC2, CBLB, TENM1, CATSPER2, GPR52, SOS1, KIF13B, LRIG2, CHD9, SREK1, PHF14, ATAT1, HMCN1,
MMP2, SLC25A27, TANC2, SYNE2, AR, ZNF671, LMLN, KMT2A, PDZRN4, GRID1, SPECC1L, KIAA0825, BRAF, KLHL14, EPM2AIP1, LRCH3, SULT1E1, ZBTB20, HAL, PCDH17, COL6A3, BRWD1, PALLD, NPAT, FBXO11,
CBX5, GANC, SACK1B, DZIP3, CSPP1, SVEP1, STARD9, DPYSL3, CDC42BPA, CDKL2, GRIA4, RPGR, EGFLAM, RFX3, NFIB, GPR158, PHC3, RAPGEF2, WNT2, DNAH8, FBXL20, NFIA, MAML2, CSPG4, AGBL3,
ZNF280D, AMOTL1, DGKH, STIM2, RPA4, LAMA2, FER, FAT1, RALGAPB, KBTBD3, THBS4, TNKS, KATNAL1, INO80, SLC7A2, SRRM1, DNAH1, PTPRD, PPM1E, RUNX1T1, NBEA, MED14, NGFR, CCDC171, SETBP1,
USP54, LAMC1, RNF148, ARHGAP21, BBS9, ZFC3H1, PCLO, ARRB1, HECTD4, EPG5, ZBED5, CCDC170, LRP6, SP1, ITGA11, FILIP1, C1QTNF7, EPB41, FNDC1, BPTF, GAB1, LARP1B, PLTP, PAN3, POLK,
ST8SIA1, GDF10, TMOD2, FAF2, UBR5, PRTG, SORBS2, HHIP, MLLT10, PIAS2, PAPLN, GUCY1A2, TNRC6A, PRELP, NFAT5, UNC5C, HELZ

Gene set: Top 500 down genes for SARS-CoV-2 infection Day 2 in ferret right cranial lung from GSE160824
Study: GSE160824
